PHAL
Caenorhabditis elegans, Alliance of Genome Resources curated wild-type expression

Phasmid neurons, probably chemosensory

Identifier: WBbt:0004366
Parent terms: is a lumbar left ganglion neuron; is a PHA; part of phasmid left sensillum

Genes expressed here (161):
- acc-2: (Nematoda Life Stage, in situ reporter) PMID:26705699
- amx-1: (Nematoda Life Stage, in situ reporter) PMID:28108553
- arl-13: (Nematoda Life Stage, in situ reporter) PMID:15314642
- arl-6 (ADP-ribosylation factor-like protein 6): (Nematoda Life Stage, in situ reporter) PMID:15314642
- arrd-4: (Nematoda Life Stage, in situ reporter) PMID:33378642
- bra-1: (Nematoda Life Stage, in situ reporter) PMID:11353865
- C33A12.4: (Nematoda Life Stage, in situ reporter) PMID:15693946
- ceh-100: (L4 larva Ce, expression assay) PMID:32814896
- ceh-14: (Nematoda Life Stage, immunohistochemistry) PMID:10774727; (L4 larva Ce, in situ reporter) PMID:32814896; 2 more
- ceh-19: (L4 larva Ce, in situ reporter) PMID:32814896; (Nematoda Life Stage, in situ reporter) PMID:23315936
- ceh-20: (L4 larva Ce, expression assay) PMID:32814896
- ceh-21: (L4 larva Ce, in situ reporter) PMID:32814896
- ceh-23: (L4 larva Ce, expression assay) PMID:32814896
- ceh-30: (L4 larva Ce, in situ reporter) PMID:32814896
- ceh-38: (L4 larva Ce, in situ reporter) PMID:32814896
- ceh-39: (L4 larva Ce, in situ reporter) PMID:32814896
- ceh-41: (L4 larva Ce, in situ reporter) PMID:32814896
- ceh-44: (L4 larva Ce, expression assay) PMID:32814896
- ceh-48: (L4 larva Ce, in situ reporter) PMID:32814896
- ceh-58: (L4 larva Ce, expression assay) PMID:32814896
- ceh-74: (L4 larva Ce, in situ reporter) PMID:32814896
- ceh-82: (L4 larva Ce, in situ reporter) PMID:32814896
- ceh-88: (L4 larva Ce, in situ reporter) PMID:32814896
- ceh-89: (L4 larva Ce, expression assay) PMID:32814896
- che-2: (Nematoda Life Stage, in situ reporter) PMID:10518500
- che-3: (Nematoda Life Stage, in situ reporter) PMID:10790327
- che-7 (Innexin): (Nematoda Life Stage, in situ reporter) PMID:19621339
- ckr-1: (Nematoda Life Stage, in situ reporter) PMID:34766905
- clhm-1: (Nematoda Life Stage, in situ reporter) PMID:23884934
- cnx-1: (Nematoda Life Stage, in situ reporter) PMID:16256074
- coq-8: (Nematoda Life Stage, in situ reporter) PMID:16412698
- del-4: (Nematoda Life Stage, in situ reporter) PMID:29301909
- djr-1.2: (Nematoda Life Stage, in situ reporter) PMID:22523093
- dkf-1: (Nematoda Life Stage, in situ reporter) PMID:16613841
- dmsr-1: (Nematoda Life Stage, in situ reporter) PMID:28094002
- dop-5: (Nematoda Life Stage, in situ reporter) PMID:27984591
- dop-6: (Nematoda Life Stage, in situ reporter) PMID:27984591; (Nematoda Life Stage, in situ reporter) PMID:33378642
- dyf-11: (Nematoda Life Stage, in situ reporter) PMID:15693946
- dyf-3 (Clusterin-associated protein 1 homolog): (Nematoda Life Stage, in situ reporter) PMID:15713455
- eat-4: (Nematoda Life Stage, in situ reporter) PMID:24243022; (Nematoda Life Stage, in situ reporter) PMID:33378642
- egl-43: (Nematoda Life Stage, immunohistochemistry) PMID:10049362
- exc-7: (newly molted young adult hermaphrodite Ce, expression assay) PMID:32550450
- flp-15: (Nematoda Life Stage, in situ reporter) PMID:15236235
- flp-34: (Nematoda Life Stage, in situ reporter) PMID:32576621
- flp-4: (Nematoda Life Stage, in situ reporter) PMID:15236235
- fut-1: (Nematoda Life Stage, in situ reporter) PMID:17369288
- gcy-12: (Nematoda Life Stage, in situ reporter) PMID:9096403; (Nematoda Life Stage, in situ reporter) PMID:26434723
- gcy-17: (Nematoda Life Stage, in situ reporter) PMID:16547101
- goa-1: (Nematoda Life Stage, in situ reporter) PMID:7886454
- gpa-1: (Nematoda Life Stage, in situ reporter) PMID:10197987; (Nematoda Life Stage, in situ reporter) PMID:10192394; 1 more
- gpa-11: (Nematoda Life Stage, in situ reporter) PMID:33378642
- gpa-13: (Nematoda Life Stage, in situ reporter) PMID:10192394; (Nematoda Life Stage, in situ reporter) PMID:33378642
- gpa-14: (Nematoda Life Stage, in situ reporter) PMID:10192394
- gpa-15: (Nematoda Life Stage, in situ reporter) PMID:10192394
- gpa-18: (Nematoda Life Stage, in situ reporter) PMID:33378642
- gpa-2: (Nematoda Life Stage, in situ reporter) PMID:9055081
- gpa-3: (Nematoda Life Stage, immunohistochemistry) PMID:15342507; (Nematoda Life Stage, in situ reporter) PMID:9055081; 1 more
- gpa-6: (Nematoda Life Stage, immunohistochemistry) PMID:15342507
- gpc-1: (Nematoda Life Stage, in situ reporter) PMID:33378642
- hlh-29: (Nematoda Life Stage, in situ reporter) PMID:17258327
- ida-1: (Nematoda Life Stage, in situ reporter) PMID:11086294
- ift-81: (Nematoda Life Stage, in situ reporter) PMID:17535250
- inx-13: (Nematoda Life Stage, in situ reporter) PMID:19621339
- inx-19 (Innexin-19): (Nematoda Life Stage, in situ reporter) PMID:23093425; (Nematoda Life Stage, in situ reporter) PMID:33378642
- jbts-14 (Transmembrane protein 237 homolog): (Nematoda Life Stage, in situ reporter) PMID:15693946
- K07C11.10: (Nematoda Life Stage, in situ reporter) PMID:15693946
- kqt-3: (Nematoda Life Stage, in situ reporter) PMID:15797864
- lad-2: (Nematoda Life Stage, in situ reporter) PMID:33378642
- lin-11: (Nematoda Life Stage, in situ reporter) PMID:9482795; (Nematoda Life Stage, in situ reporter) PMID:33378642
- lin-41: (Nematoda Life Stage, expression assay) PMID:35622497
- lite-1: (Nematoda Life Stage, in situ reporter) PMID:25640076
- maph-9: (Nematoda Life Stage, in situ reporter) PMID:15693946
- mapk-15: (Nematoda Life Stage, in situ reporter) PMID:28745435; (Nematoda Life Stage, in situ reporter) PMID:29301909
- mec-12: (Nematoda Life Stage, in situ reporter) PMID:36369281
- mir-124: (Nematoda Life Stage, in situ reporter) PMID:20176573
- mir-234: (adult Ce, in situ reporter) PMID:31200102; (3-fold embryo Ce, in situ reporter) PMID:31200102; 2 more
- mks-5: (Nematoda Life Stage, in situ reporter) PMID:21689635
- myrf-1: (Nematoda Life Stage, in situ reporter) PMID:21989027
- ncr-1: (Nematoda Life Stage, in situ reporter) PMID:15509773
- ncs-1: (Nematoda Life Stage, in situ reporter) PMID:11343658
- nekl-1: (Nematoda Life Stage, in situ reporter) PMID:26908619
- nlp-14: (Nematoda Life Stage, in situ reporter) PMID:11717458; (Nematoda Life Stage, in situ reporter) PMID:23577128; 1 more
- nlp-58: (Nematoda Life Stage, in situ reporter) PMID:33945998
- nlp-7: (Nematoda Life Stage, in situ reporter) PMID:11717458; (Nematoda Life Stage, in situ reporter) PMID:10676452; 1 more
- nphp-1: (Nematoda Life Stage, in situ reporter) PMID:15817158; (Nematoda Life Stage, in situ reporter) PMID:15693946
- nphp-4: (Nematoda Life Stage, in situ reporter) PMID:15817158; (Nematoda Life Stage, in situ reporter) PMID:15693946
- npr-1: (Nematoda Life Stage, in situ reporter) PMID:12410311
- npr-5: (Nematoda Life Stage, in situ reporter) PMID:19356718
- nsy-7: (L4 larva Ce, in situ reporter) PMID:32814896
- ocr-2: (Nematoda Life Stage, in situ reporter) PMID:12160748; (Nematoda Life Stage, in situ reporter) PMID:33378642
- odr-4: (Nematoda Life Stage, in situ reporter) PMID:9590179; (Nematoda Life Stage, in situ reporter) PMID:24603482
- odr-8: (Nematoda Life Stage, in situ reporter) PMID:24603482
- osm-10: (Nematoda Life Stage, in situ reporter) PMID:33378642; (Nematoda Life Stage, in situ reporter) PMID:9874792; 1 more
- osm-3: (Nematoda Life Stage, in situ reporter) PMID:7714894
- osm-6: (Nematoda Life Stage, in situ reporter) PMID:9475731
- osm-9: (Nematoda Life Stage, in situ reporter) PMID:9334401
- pdf-1: (Nematoda Life Stage, in situ reporter) PMID:19686386
- pdf-2: (Nematoda Life Stage, in situ reporter) PMID:19686386
- pdfr-1: (Nematoda Life Stage, in situ reporter) PMID:18390545; (Nematoda Life Stage, in situ reporter) PMID:23143519
- peli-1: (Nematoda Life Stage, in situ reporter) PMID:21908398
- pkc-1: (Nematoda Life Stage, immunohistochemistry) PMID:8132661
- pnc-1: (Nematoda Life Stage, in situ reporter) PMID:24753121
- R102.2: (Nematoda Life Stage, in situ reporter) PMID:15693946
- rgs-3: (Nematoda Life Stage, in situ reporter) PMID:17196529
- ser-3: (Nematoda Life Stage, in situ reporter) PMID:17021164
- sgk-1: (Nematoda Life Stage, in situ reporter) PMID:15068796
- sid-3: (Nematoda Life Stage, in situ reporter) PMID:24098140
- snai-1: (Nematoda Life Stage, in situ reporter) PMID:24098140
- sra-14: (Nematoda Life Stage, in situ reporter) PMID:29293491
- sra-39: (Nematoda Life Stage, in situ reporter) PMID:15618405
- srab-11: (Nematoda Life Stage, in situ reporter) PMID:29293491
- srab-20: (Nematoda Life Stage, in situ reporter) PMID:15618405
- srab-8 (Serpentine Receptor, class AB (Class A-like)): (Nematoda Life Stage, in situ reporter) PMID:29293491
- srb-17: (Nematoda Life Stage, in situ reporter) PMID:29293491
- srb-6: (Nematoda Life Stage, in situ reporter) PMID:33378642; (Nematoda Life Stage, in situ reporter) PMID:7585938; 1 more
- srd-10: (Nematoda Life Stage, in situ reporter) PMID:29293491
- srd-16: (Nematoda Life Stage, in situ reporter) PMID:15620651
- sre-27: (Nematoda Life Stage, in situ reporter) PMID:29293491
- sre-43: (Nematoda Life Stage, in situ reporter) PMID:29293491
- srg-13: (Nematoda Life Stage, in situ reporter) PMID:30150774; (Nematoda Life Stage, in situ reporter) PMID:7585938
- srg-25: (Nematoda Life Stage, in situ reporter) PMID:29293491
- srh-130: (Nematoda Life Stage, in situ reporter) PMID:29293491
- srh-15: (Nematoda Life Stage, in situ reporter) PMID:33378642; (Nematoda Life Stage, in situ reporter) PMID:29293491
- srh-18: (Nematoda Life Stage, in situ reporter) PMID:24782565
- srh-211: (Nematoda Life Stage, in situ reporter) PMID:29293491
- srh-218: (Nematoda Life Stage, in situ reporter) PMID:29293491
- srh-269 (Serpentine Receptor, class H): (Nematoda Life Stage, in situ reporter) PMID:29293491
- srh-270: (Nematoda Life Stage, in situ reporter) PMID:29293491
- srh-71: (Nematoda Life Stage, in situ reporter) PMID:29293491
- srh-74: (Nematoda Life Stage, in situ reporter) PMID:28108553
- srh-79: (Nematoda Life Stage, in situ reporter) PMID:33378642; (Nematoda Life Stage, in situ reporter) PMID:29293491
- sri-21: (Nematoda Life Stage, in situ reporter) PMID:29293491
- sri-26: (Nematoda Life Stage, in situ reporter) PMID:29293491
- srm-2: (Nematoda Life Stage, in situ reporter) PMID:29293491
- srp-2: (Nematoda Life Stage, in situ reporter) PMID:14739286
- srsx-28: (Nematoda Life Stage, in situ reporter) PMID:29293491
- srsx-29: (Nematoda Life Stage, in situ reporter) PMID:29293491
- sru-12: (Nematoda Life Stage, in situ reporter) PMID:29293491
- sru-2: (Nematoda Life Stage, in situ reporter) PMID:29293491
- sru-30: (Nematoda Life Stage, in situ reporter) PMID:29293491
- srv-27: (Nematoda Life Stage, in situ reporter) PMID:29293491
- srw-145: (Nematoda Life Stage, in situ reporter) PMID:29293491
- srx-105: (Nematoda Life Stage, in situ reporter) PMID:33378642; (Nematoda Life Stage, in situ reporter) PMID:29293491
- srx-14: (Nematoda Life Stage, in situ reporter) PMID:29293491
- srxa-7: (Nematoda Life Stage, in situ reporter) PMID:29293491
- srz-1 (Serpentine Receptor, class Z): (Nematoda Life Stage, in situ reporter) PMID:29293491
- srz-45 (pseudo): (Nematoda Life Stage, in situ reporter) PMID:29293491
- str-114: (Nematoda Life Stage, in situ reporter) PMID:29293491
- str-84: (Nematoda Life Stage, in situ reporter) PMID:29293491
- str-90: (Nematoda Life Stage, in situ reporter) PMID:29293491
- sul-2: (Nematoda Life Stage, in situ reporter) PMID:33397961
- tax-6: (Nematoda Life Stage, in situ reporter) PMID:11879652
- tbb-4: (Nematoda Life Stage, in situ reporter) PMID:20421600
- tmc-1: (Nematoda Life Stage, in situ reporter) PMID:23364694
- trpa-1: (Nematoda Life Stage, in situ reporter) PMID:17450139
- tub-1: (Nematoda Life Stage, in situ reporter) PMID:16054097
- unc-103 (Cyclic nucleotide-binding domain-containing protein;Potassium voltage-gated channel unc-103): (Nematoda Life Stage, in situ reporter) PMID:12684455
- unc-62: (L4 larva Ce, in situ reporter) PMID:32814896
- unc-9: (Nematoda Life Stage, in situ reporter) PMID:19621339
- Y55D5A.1: (Nematoda Life Stage, in situ reporter) PMID:15693946
- zfh-2: (L4 larva Ce, expression assay) PMID:32814896
